malic enzyme activity (GO:0004470)
Homo sapiens, miEAA, GO Annotations indirect mature

microRNAs (15):
hsa-miR-1228-3p, hsa-miR-15b-5p, hsa-miR-186-5p, hsa-miR-194-5p, hsa-miR-26b-5p, hsa-miR-30a-5p, hsa-miR-34a-5p, hsa-miR-4490, hsa-miR-4793-3p, hsa-miR-508-5p, hsa-miR-6512-3p, hsa-miR-6720-5p, hsa-miR-766-3p, hsa-miR-7703, hsa-miR-92a-3p
